Organism: Homo sapiens
Source: Harmonizome dataset HMDB Metabolites of Enzymes
Set type: metabolite
Association: protein-metabolite associations by manual literature curation
Measurement: association by literature curation

Genes (34):
- APOA1 (apolipoprotein A1)
- APOA4 (apolipoprotein A4)
- APOA5 (apolipoprotein A5)
- APOB (apolipoprotein B)
- APOC3 (apolipoprotein C3)
- APOE (apolipoprotein E)
- CD36 (CD36 molecule (CD36 blood group))
- CEL (carboxyl ester lipase)
- CES1 (carboxylesterase 1)
- CETP (cholesteryl ester transfer protein)
- CPT1A (carnitine palmitoyltransferase 1A)
- CPT1B (carnitine palmitoyltransferase 1B)
- CPT2 (carnitine palmitoyltransferase 2)
- DGAT1 (diacylglycerol O-acyltransferase 1)
- DGAT2 (diacylglycerol O-acyltransferase 2)
- LIPA (lipase A, lysosomal acid type)
- LIPC (lipase C, hepatic type)
- LIPE (lipase E, hormone sensitive type)
- LIPF (lipase F, gastric type)
- LIPG (lipase G, endothelial type)
- LPL (lipoprotein lipase)
- MGLL (monoglyceride lipase)
- MOGAT1 (monoacylglycerol O-acyltransferase 1)
- MOGAT2 (monoacylglycerol O-acyltransferase 2)
- MOGAT3 (monoacylglycerol O-acyltransferase 3)
- MTTP (microsomal triglyceride transfer protein)
- P4HB (prolyl 4-hydroxylase subunit beta)
- PLB1 (phospholipase B1)
- PNLIP (pancreatic lipase)
- PNLIPRP1 (pancreatic lipase related protein 1)
- PNLIPRP2 (pancreatic lipase related protein 2 (gene/pseudogene))
- PNPLA3 (patatin like domain 3, 1-acylglycerol-3-phosphate O-acyltransferase)
- PNPLA4 (patatin like domain 4, phospholipase and triacylglycerol lipase)
- SLC27A1 (solute carrier family 27 member 1)

Gene set: TG(18:2(9Z,12Z)/20:3n6/22:6(4Z,7Z,10Z,13Z,16Z,19Z))
Link: http://www.hmdb.ca/metabolites/HMDB52679
